regulation of postsynaptic membrane organization
Mus musculus, Gene Ontology annotations

Any process that modulates the frequency, rate or extent of postsynaptic membrane organization.

Identifier: GO:1901626
Synonyms: regulation of post-synaptic membrane organization; regulation of postsynaptic membrane organisation
Parent terms: is a regulation of cellular component organization
Regulates: regulates postsynaptic membrane organization
Child terms with annotated genes: negative regulation of postsynaptic membrane organization (1); positive regulation of postsynaptic membrane organization (9)
Aspect: biological process
Evidence codes: IEA electronic annotation; ISO sequence orthology

Genes annotated directly (1):
- Rapsn (receptor-associated protein of the synapse): involved in, ISO; IEA

Further genes annotated to more specific terms (10):
Ppfia1 Grip2 Nsf Zdhhc2 Apoe Ssh1 Snx27 Dlg4 Pick1 Git1
